Organism: Schizosaccharomyces pombe
Source: PomBase single-locus phenotype annotations

Genes whose perturbation gives this phenotype (1):
- plo1 (Polo kinase Plo1): plo1-ts35 (unknown, Not assayed or wild type, transcript expression level) PMID:12411492

Phenotype: increased RNA level during mitotic G1 phase
A cell phenotype observed in the vegetative growth phase of the life cycle in which the amount of RNA measured in a cell during G1 phase of the mitotic cell cycle is higher than normal. Total RNA or a specific RNA may be affected.
Identifier: FYPO:0004934
Synonyms: increased RNA level during G1 phase of mitotic cell cycle; increased RNA level during mitotic G1 phase during vegetative growth; increased transcript level during mitotic G1 phase
Parent terms: is a increased RNA level during vegetative growth
